Ventricular cardiomyocyte, Undefined
Homo sapiens, CellMarker 2.0

Papers: Modeling Human TBX5 Haploinsufficiency Predicts Regulatory Networks for Congenital Heart Disease. Developmental cell 2020 (PMID 33321106)
Tissue: Undefined
Condition: normal

Marker genes (2):
- IRX4 (iroquois homeobox 4): experiment (PMID 33321106)
- TNNT2 (troponin T2, cardiac type): experiment (PMID 33321106)
